Organism: Homo sapiens
Source: Enrichr library Jensen DISEASES
Set type: genes associated with a disease
Resource: http://diseases.jensenlab.org/

Genes (13):
- ADAMTS8 (ADAM metallopeptidase with thrombospondin type 1 motif 8)
- BMP5 (bone morphogenetic protein 5)
- DIO1 (iodothyronine deiodinase 1)
- EMILIN1 (elastin microfibril interfacer 1)
- GPX1 (glutathione peroxidase 1)
- GPX3 (glutathione peroxidase 3)
- GPX5 (glutathione peroxidase 5)
- GPX6 (glutathione peroxidase 6)
- HLA-DOA (major histocompatibility complex, class II, DO alpha)
- LARGE2 (LARGE xylosyl- and glucuronyltransferase 2)
- PTGER2 (prostaglandin E receptor 2)
- SELENOW (selenoprotein W)
- VAV2 (vav guanine nucleotide exchange factor 2)

Gene list: Keshan disease
